Cell type: B cells, Eye or Liver
Species: Homo sapiens
Database: singleCellBase
Papers: Single-cell analysis reveals new evolutionary complexity in uveal melanoma
Tissue: Eye or Liver

Markers, PMID 31980621 (3):
CD19, CD79A, MS4A1
